BE-13
Homo sapiens, Harmonizome dataset COSMIC Cell Line Gene CNV Profiles

Set type: cell line
Association: gene-cell line associations by copy number variation of gene across cell lines
Measurement: copy number variation by microarray

Low copy number (6):
FBXW7, MTRNR2L6, PRSS1, TRDC, TARP, HCG4B
